# defense response to other organism

Organism: Homo sapiens
Source: Harmonizome dataset GO Biological Process Annotations 2015
Set type: biological process

Reactions triggered in response to the presence of another organism that act to protect the cell or organism from damage caused by that organism. (Gene Ontology, GO_0098542)

Genes (316):
NOD2, SPON2, ISG15, NOS2, CD40, IFIT5, LPO, IL4R, P2RX7, CD86, IRF8, WFDC12, PMAIP1, DEFB125, MMP7, CRP, ITCH, LBP, TGFB1, POLR3G, PLAC8, BST2, IFNA4, PML, PLA2G1B,
IFNL3, S100A14, ABCF3, TRIM25, IL6, SLC11A1, DEFB131A, FGR, UNC93B1, IRF3, IL4, IFNLR1, HLA-E, PLD1, IFITM2, GALP, TRIM56, DCD, RSAD2, DHX58, NLRP1, DEFA3, IFNA17, ELANE, FCER1G,
MR1, S100A12, IFIT3, APOBEC3B, APOBEC3C, CD8A, DEFB116, SLFN11, PGLYRP4, TLR3, HYAL2, GBP3, MBL2, DEFB123, TSPAN32, IFI16, PGLYRP2, RBPJ, IL10RB, GPR15LG, IFNE, BCL3, OASL, ADAM17, PRF1,
S100A8, IFITM3, SPACA3, TIRAP, PCBP2, POLR3H, TICAM1, HTN1, LALBA, TLR9, EPX, SLAMF8, IL23A, APOBEC3F, PPBP, GBP6, IRF1, POLR3A, CXCL6, EXOSC4, IFNA7, LYZ, F2RL1, ISG20, IFNB1,
REG3G, ANXA3, ADAMTS5, PGLYRP3, MUC5B, CXCL13, TLR7, JCHAIN, ABCC9, ELMOD2, IFNL2, BCL2, PELI3, DEFB1, ILF3, TNFRSF1A, PGLYRP1, IRF4, CD37, DEFB126, MYD88, DDX41, H2BC12, DEFB128, TLR8,
CHGA, H2BC11, IFNA10, FGA, TBK1, IL10, APOBEC1, NCF1, CD160, BNIP3, IL12B, DDIT4, CARD9, DEFB124, HRG, RPL39, CTSG, IFNL1, OAS2, DEFA5, NLRP3, OPRK1, FGB, RNASEL, IFNA8,
COCH, CXCL10, FCN2, TUSC2, RNASE3, DEFB108B, SAMHD1, ROMO1, BPIFA2, DEFB115, STAT1, ZNF175, IFNA6, DDX60, GNLY, IFNA21, DNAJC3, IRF9, IFNG, IFITM1, DEFB113, LEAP2, OAS1, TLR6, IL23R,
IFNA14, SEH1L, ADAMTS4, NLRC5, BNIP3L, H2BC21, POLR3C, IFNL4, IL6R, DEFA4, TLR2, TNFAIP8, ZC3HAV1, STAB1, DEFB110, TNFSF8, IFIT2, NLRC4, DEFA6, LTF, APOBEC3G, LOC102724334, LYST, ANKRD17, HP,
KCNJ8, COTL1, IL27RA, PTPRC, MYO1F, CGAS, GBP2, RIPK2, ACP5, DEFB132, UNC13D, CLEC6A, HAMP, TREM1, NOD1, SELP, DEFB119, IFNK, HERC5, DEFB136, TMF1, TLR5, CFP, STING1, SERPINE1,
FADD, POLR3D, POLR3F, SSC5D, DEFB112, S100A7, STAT2, PLSCR1, RAB1A, JAGN1, HTN3, POLR3K, IFNA2, GBP1, EXOSC5, BECN1, IFNAR1, DROSHA, DEFB114, PRG2, DEFB121, BATF, IFIT1, RELA, VGF,
TNFSF4, TNFRSF14, DICER1, PRKCD, IL22RA1, DEFB127, IL36RN, DEFB135, OAS3, MPO, MICA, SYK, CEBPE, TNF, BPI, DEFB129, APOBEC3H, IFI44L, GPAM, DMBT1, TRIM22, OPTN, DEFB118, NLRP10, MX2,
C5AR1, TRIM5, BPIFA1, CD36, ADAR, TLR4, RNASE7, BATF2, CAMP, PLA2G2A, CD4, STAB2, AZU1, FAM111A, IFNA5, LTA, PYCARD, DEFB133, SFTPD, CST11, S100A9, IRF5, LILRB1, ATG7, CXCL9,
IFNW1, DEFB134, IFNA16, MX1, FCN3, CCL20, NOTCH2, MAVS, CLEC7A, ADARB1, TRIM11, IL12A, CD207, POLR3B, EIF2AK2, CRCP

Link: http://amigo.geneontology.org/amigo/term/GO:0098542
